Organism: Mus musculus
Source: Alliance of Genome Resources curated wild-type expression
Aspect: anatomical structure

Genes expressed here (64):
- Slc23a1 (solute carrier family 23 (nucleobase transporters), member 1): (TS23, RNA in situ)
- Sema5a (sema domain, seven thrombospondin repeats (type 1 and type 1-like), transmembrane domain (TM) and short cytoplasmic domain, (semaphorin) 5A): (TS23, RNA in situ)
- Slc12a1 (solute carrier family 12, member 1): (TS23, RNA in situ)
- Slc27a2 (solute carrier family 27 (fatty acid transporter), member 2): (TS23, RNA in situ)
- Myo15b (myosin XVB): (TS23, RNA in situ); (TS23, RNA in situ) PMID:21491542
- Tmt1b (thiol methyltransferase 1B): (TS23, RNA in situ)
- Slc6a20b (solute carrier family 6 (neurotransmitter transporter), member 20B): (TS23, RNA in situ)
- Sord (sorbitol dehydrogenase): (TS23, RNA in situ)
- 4833412E19Rik (RIKEN cDNA 4833412E19 gene): (TS23, RNA in situ)
- Gm3134 (predicted gene 3134): (TS23, RNA in situ)
- Ugt2b37 (UDP glucuronosyltransferase 2 family, polypeptide B37): (TS23, RNA in situ)
- Serpina10 (serine (or cysteine) peptidase inhibitor, clade A (alpha-1 antiproteinase, antitrypsin), member 10): (TS23, RNA in situ)
- Entpd5 (ectonucleoside triphosphate diphosphohydrolase 5): (TS23, RNA in situ)
- Scnn1b (sodium channel, nonvoltage-gated 1 beta): (TS23, RNA in situ) PMID:21491542
- Fmo2 (flavin containing monooxygenase 2): (TS23, RNA in situ)
- Aldh1l1 (aldehyde dehydrogenase 1 family, member L1): (TS23, RNA in situ)
- Nat8f1 (N-acetyltransferase 8 (GCN5-related) family member 1): (TS23, RNA in situ)
- Gk (glycerol kinase): (TS23, RNA in situ)
- Aqp11 (aquaporin 11): (TS23, RNA in situ)
- Tesc (tescalcin): (TS23, RNA in situ)
- Sall1 (spalt like transcription factor 1): (TS23, RNA in situ)
- Cpb2 (carboxypeptidase B2): (TS23, RNA in situ)
- Prodh2 (proline dehydrogenase (oxidase) 2): (TS23, RNA in situ)
- Vdr (vitamin D (1,25-dihydroxyvitamin D3) receptor): (TS23, RNA in situ)
- Pou3f3 (POU domain, class 3, transcription factor 3): (TS23, RNA in situ)
- Spp2 (secreted phosphoprotein 2): (TS23, RNA in situ)
- Irx1 (Iroquois homeobox 1): (TS23, RNA in situ)
- Umod (uromodulin): (TS23, RNA in situ)
- Susd2 (sushi domain containing 2): (TS23, RNA in situ)
- Id2 (inhibitor of DNA binding 2): (TS23, RNA in situ)
- S100g (S100 calcium binding protein G): (TS27, RNA in situ); (TS23, RNA in situ)
- Tfap2b (transcription factor AP-2 beta): (TS23, RNA in situ)
- Cgref1 (cell growth regulator with EF hand domain 1): (TS23, RNA in situ)
- Tcn2 (transcobalamin 2): (TS23, RNA in situ)
- Foxi1 (forkhead box I1): (TS23, RNA in situ)
- Sigirr (single immunoglobulin and toll-interleukin 1 receptor (TIR) domain): (TS23, RNA in situ)
- Wfdc2 (WAP four-disulfide core domain 2): (TS23, RNA in situ)
- Hnf4a (hepatic nuclear factor 4, alpha): (TS23, RNA in situ)
- Pter (phosphotriesterase related): (TS23, RNA in situ)
- Slc3a1 (solute carrier family 3, member 1): (TS23, RNA in situ)
- Fbp1 (fructose bisphosphatase 1): (TS23, RNA in situ)
- Susd3 (sushi domain containing 3): (TS23, RNA in situ)
- Tmem72 (transmembrane protein 72): (TS23, RNA in situ)
- Ttc36 (tetratricopeptide repeat domain 36): (TS23, RNA in situ)
- Unc5cl (unc-5 family C-terminal like): (TS23, RNA in situ)
- Slc60a2a (solute carrier family 60 member 2A): (TS23, RNA in situ)
- Slc6a13 (solute carrier family 6 (neurotransmitter transporter, GABA), member 13): (TS23, RNA in situ)
- Dpep1 (dipeptidase 1): (TS23, RNA in situ)
- Slc22a6 (solute carrier family 22 (organic anion transporter), member 6): (TS23, RNA in situ)
- Hdc (histidine decarboxylase): (TS23, RNA in situ)
- Cideb (cell death-inducing DNA fragmentation factor, alpha subunit-like effector B): (TS23, RNA in situ)
- Acaa1b (acetyl-Coenzyme A acyltransferase 1B): (TS23, RNA in situ)
- Gpd1 (glycerol-3-phosphate dehydrogenase 1 (soluble)): (TS23, RNA in situ) PMID:21491542; (TS23, RNA in situ)
- Clic6 (chloride intracellular channel 6): (TS23, RNA in situ)
- Slc18a1 (solute carrier family 18 (vesicular monoamine), member 1): (TS23, RNA in situ)
- Aadac (arylacetamide deacetylase): (TS23, RNA in situ)
- Cldn8 (claudin 8): (TS23, RNA in situ)
- Bdh2 (3-hydroxybutyrate dehydrogenase, type 2): (TS23, RNA in situ)
- C2 (complement C2): (TS23, RNA in situ)
- Pax8 (paired box 8): (TS23, RNA in situ)
- Hnf1b (HNF1 homeobox B): (TS23, RNA in situ)
- Spp1 (secreted phosphoprotein 1): (TS23, RNA in situ)
- Me3 (malic enzyme 3, NADP(+)-dependent, mitochondrial): (TS23, RNA in situ)
- Hoxa10 (homeobox A10): (TS23, RNA in situ) PMID:21491542; (TS23, RNA in situ)

Structure: early distal tubule of maturing nephron
Identifier: EMAPA:31513
Parent terms: part of cortical early distal tubule; part of cortical renal tubule of maturing nephron group
